# CAGUGUG

Organism: Homo sapiens
Source: miEAA, miRBase Seed family mature

microRNAs (1):
- hsa-miR-4302
